# Kawasaki disease

Organism: Homo sapiens
Source: Harmonizome dataset GWAS Catalog SNP-Phenotype Associations
Set type: phenotype
Association: gene-phenotype associations by manual GWAS curation
Measurement: genetic association by data aggregation from genome-wide association and other genetic association studies

A lymphadenitis characterized by swelling of cervical lymph nodes in infants and young children and inflammation of medium-sized blood vessels located_in body, has_symptom fever, has_symptom congestion of ocular conjunctivae, has_symptom reddening of lips, has_symptom reddening of oral cavity, has_symptom protuberance of tongue papillae and has_symptom edema of extremities. (Human Disease Ontology, DOID_13378)

Genes (10):
FCGR2A CENPU TECRL MED30 NAALADL2 PELI1 ZFHX3 IGH BTBD1 PPM1L

Link: https://www.ebi.ac.uk/gwas/search?query=Kawasaki disease
